Organism: Homo sapiens
Source: Harmonizome dataset Pathway Commons Protein-Protein Interactions
Set type: interacting protein
Association: protein-protein associations from low-throughput or high-throughput protein-protein interaction data
Measurement: association by data aggregation

Genes (1):
MST1

Set: TMPRSS11D
transmembrane protease, serine 11D. This gene encodes a trypsin-like serine protease released from the submucosal serous glands onto mucous membrane. It is a type II integral membrane protein and has 29-38% identity in the sequence of the catalytic region with human hepsin, enteropeptidase, acrosin, and mast cell tryptase. The noncatalytic region has little similarity to other known proteins. This protein may play some biological role in the host defense system on the mucous membrane independently of or in cooperation with other substances in airway mucous or bronchial secretions. [provided by RefSeq, Jul 2008] (NCBI Entrez Gene Database, 9407)
Link: http://www.ncbi.nlm.nih.gov/gene/9407
